SNX8 (Homo sapiens): relations recorded in curated interaction databases

SNX8 interacts with ABL1 (IntAct) [PMID 17474147]; AKT3 (IntAct/BioGRID) [PMID 28514442, 33961781]; ARL6IP1 (IntAct/BioGRID) [PMID 32296183]; ATP6V1D (BioGRID) [PMID 22939629]; C14orf119 (IntAct/BioGRID) [PMID 32296183]; CFP (BioGRID) [PMID 33961781]; DVL2 (BioGRID) [PMID 36398662]; DYNC2I2 (BioGRID) [PMID 34231239]; ESR2 (BioGRID) [PMID 29509190]; FASN (BioGRID) [PMID 34231239]; FBXW7 (IntAct/BioGRID) [PMID 25720964, 28514442, 33961781]; FYN (IntAct) [PMID 17474147]; GRB2 (IntAct) [PMID 17474147]; KARS1 (BioGRID) [PMID 26344197]; LACC1 (IntAct/BioGRID) [PMID 28514442, 33961781]; MAPT (IntAct) [PMID 26269332]; MAVS (IntAct) [PMID 33110251]; MOV10 (BioGRID) [PMID 22658674]; MSH3 (BioGRID) [PMID 26344197]; MTMR4 (BioGRID) [PMID 28675297]; MYDGF (IntAct/BioGRID) [PMID 30021884]; NCK1 (IntAct) [PMID 17474147]; NFIL3 (BioGRID) [PMID 33961781]; NXF1 (BioGRID) [PMID 22658674]; PIK3R1 (IntAct) [PMID 17474147].
SNX8 interacts with POLR3GL (BioGRID) [PMID 35271311]; POR (IntAct/BioGRID) [PMID 28514442, 33961781]; PRKN (BioGRID) [PMID 35509820]; RABAC1 (IntAct/BioGRID) [PMID 32296183]; REEP6 (IntAct/BioGRID) [PMID 32296183]; RPN2 (BioGRID) [PMID 36168628]; RUFY1 (IntAct/BioGRID) [PMID 28514442]; RXRG (BioGRID) [PMID 33961781]; SHMT2 (BioGRID) [PMID 22658674]; SNX1 (IntAct) [PMID 23085988]; SNX18 (IntAct) [PMID 23085988]; SNX33 (IntAct) [PMID 23085988]; SNX9 (IntAct) [PMID 23085988]; THUMPD2 (BioGRID) [PMID 22939629]; TMEM47 (BioGRID) [PMID 33961781]; TOLLIP (BioGRID) [PMID 22939629]; TOP3B (BioGRID) [PMID 35748872]; TRIM28 (BioGRID) [PMID 34231239]; TRIM67 (BioGRID) [PMID 36215168]; WEE2-AS1 (BioGRID) [PMID 36168628]; WLS (BioGRID) [PMID 33961781]; WNT5A (BioGRID) [PMID 33961781]; ZRANB1 (BioGRID) [PMID 35944360]; ZWILCH (BioGRID) [PMID 22939629].